Organism: Homo sapiens
Source: Enrichr library Rummagene kinases
Set type: gene sets mined from supplementary tables of open-access papers
Resource: https://rummagene.com/

Genes (83):
- KIT (KIT proto-oncogene, receptor tyrosine kinase)
- FOXL2 (forkhead box L2)
- KRTAP5-10 (keratin associated protein 5-10)
- JARID2 (jumonji and AT-rich interaction domain containing 2)
- KDR (kinase insert domain receptor)
- KAT6A (lysine acetyltransferase 6A)
- ITK (IL2 inducible T cell kinase)
- KAT6B (lysine acetyltransferase 6B)
- IGLL1 (immunoglobulin lambda like polypeptide 1)
- JAK2 (Janus kinase 2)
- IKZF3 (IKAROS family zinc finger 3)
- GRIN2A (glutamate ionotropic receptor NMDA type subunit 2A)
- INSR (insulin receptor)
- IFNGR1 (interferon gamma receptor 1)
- IGF2 (insulin like growth factor 2)
- KDM5C (lysine demethylase 5C)
- IL6ST (interleukin 6 cytokine family signal transducer)
- KLF4 (KLF transcription factor 4)
- KCNJ5 (potassium inwardly rectifying channel subfamily J member 5)
- FLT4 (fms related receptor tyrosine kinase 4)
- IDH2 (isocitrate dehydrogenase (NADP(+)) 2)
- IL1RAPL1 (interleukin 1 receptor accessory protein like 1)
- HDAC1 (histone deacetylase 1)
- INHBA (inhibin subunit beta A)
- IKZF2 (IKAROS family zinc finger 2)
- KIF5B (kinesin family member 5B)
- IL10 (interleukin 10)
- KRTAP5-5 (keratin associated protein 5-5)
- LATS1 (large tumor suppressor kinase 1)
- ITSN1 (intersectin 1)
- IRF6 (interferon regulatory factor 6)
- L3MBTL1 (L3MBTL histone methyl-lysine binding protein 1)
- JAK1 (Janus kinase 1)
- FLT3 (fms related receptor tyrosine kinase 3)
- KALRN (kalirin RhoGEF kinase)
- KLHL6 (kelch like family member 6)
- HOXB13 (homeobox B13)
- ING1 (inhibitor of growth family member 1)
- KEL (Kell metallo-endopeptidase (Kell blood group))
- KRTAP5-2 (keratin associated protein 5-2)
- GRM3 (glutamate metabotropic receptor 3)
- IRS2 (insulin receptor substrate 2)
- INPP4B (inositol polyphosphate-4-phosphatase type II B)
- IL21R (interleukin 21 receptor)
- JUN (Jun proto-oncogene, AP-1 transcription factor subunit)
- KDM2B (lysine demethylase 2B)
- IGLL5 (immunoglobulin lambda like polypeptide 5)
- HNF1A (HNF1 homeobox A)
- INPP4A (inositol polyphosphate-4-phosphatase type I A)
- LAMA2 (laminin subunit alpha 2)
- IRF2 (interferon regulatory factor 2)
- GATA3 (GATA binding protein 3)
- FOXP1 (forkhead box P1)
- IL6 (interleukin 6)
- KCNQ2 (potassium voltage-gated channel subfamily Q member 2)
- ITGB3 (integrin subunit beta 3)
- HGF (hepatocyte growth factor)
- KDM5A (lysine demethylase 5A)
- IRF4 (interferon regulatory factor 4)
- IL7R (interleukin 7 receptor)
- GNA11 (G protein subunit alpha 11)
- INPPL1 (inositol polyphosphate phosphatase like 1)
- IMPG1 (interphotoreceptor matrix proteoglycan 1)
- IRS1 (insulin receptor substrate 1)
- GNAS (GNAS complex locus)
- IGF2R (insulin like growth factor 2 receptor)
- KRTAP5-7 (keratin associated protein 5-7)
- KDM6A (lysine demethylase 6A)
- IGF1R (insulin like growth factor 1 receptor)
- HRAS (HRas proto-oncogene, GTPase)
- GNAQ (G protein subunit alpha q)
- IKBKE (inhibitor of nuclear factor kappa B kinase subunit epsilon)
- LATS2 (large tumor suppressor kinase 2)
- JAK3 (Janus kinase 3)
- GALNT12 (polypeptide N-acetylgalactosaminyltransferase 12)
- IFNG (interferon gamma)
- IKZF1 (IKAROS family zinc finger 1)
- KLK1 (kallikrein 1)
- FUBP1 (far upstream element binding protein 1)
- IDH1 (isocitrate dehydrogenase (NADP(+)) 1)
- KEAP1 (kelch like ECH associated protein 1)
- FOXA1 (forkhead box A1)
- LCP1 (lymphocyte cytosolic protein 1)

Gene list: PMC10067040-CAM4-12-6488-s001.docx-0-FLT1 1 FLT1
Study: PMC10067040
